Cell type: Mature neutrophil, Blood
Species: Homo sapiens
Database: CellMarker 2.0
Cell Ontology: CL:0000096
Papers: Persistent Systemic Inflammation in Patients With Severe Burn Injury Is Accompanied by Influx of Immature Neutrophils and Shifts in T Cell Subsets and Cytokine Profiles. Frontiers in immunology 2021 (PMID 33584717) | Neutrophils in COVID-33. Frontiers in immunology 2021 (PMID 33841435)
Tissue: Blood
Condition: normal

Marker genes (6):
- CD101 (CD101 molecule): experiment (PMID 33841435)
- CEACAM8 (CEA cell adhesion molecule 8): reported as CD66b; experiment (PMID 33841435)
- FCGR3A (Fc gamma receptor IIIa): reported as CD16; experiment (PMID 33584717, 33841435)
- FUT4 (fucosyltransferase 4): reported as CD15; experiment (PMID 33584717)
- ITGAM (integrin subunit alpha M): experiment (PMID 33841435)
- MME (membrane metalloendopeptidase): reported as CD10; experiment (PMID 33584717, 33841435)
